Organism: Homo sapiens
Source: Enrichr library Virus-Host PPI P-HIPSTer 2020
Set type: human proteins that interact, or are predicted to interact, with a virus or viral protein
Resource: http://phipster.org/

Genes (39):
AR, BAG3, ESR1, ESR2, ESRRA, ESRRG, FN1, HNF4A, NR0B1, NR0B2, NR1H2, NR1H4, NR1I2, NR1I3, NR2C1, NR2C2, NR2F1, NR2F6, NR3C1, NR3C2, NR4A1, NR4A2, NR5A1, NR6A1, PGR,
PPARA, PPARD, PPARG, RARA, RARB, RB1, RBL1, RBL2, RORB, RXRA, RXRB, THRB, VARS1, VDR

Gene list: Human papillomavirus type 72b E7 protein (gene: E7)
